Organism: Homo sapiens
Source: Enrichr library CCLE Proteomics 2020
Set type: proteins with high abundance in a cell line or tissue by mass spectrometry
Resource: https://portals.broadinstitute.org/ccle

Genes (321):
SERPINA3, GALM, GLT8D1, CLCN5, CDK16, BLTP3A, RGL2, OSGEPL1, PIGQ, PGAP6, CYP2J2, VPS26C, WDR13, WDR81, UGT2B17, LIPE, DENND10, NPC1, LYST, SLC25A4, SCD, WDR45, C5, LDB3, GSTT2,
RPS6KA5, CPEB3, BAK1, GNPTAB, AP5M1, FAM162A, ATP6V1C1, BTN3A1, PLCD1, UGT2B7, ST3GAL6, PLXNA4, STXBP1, MLANA, MMP13, SDHD, TRIM63, VPS8, RHOQ, PIK3CD, NIPAL3, UGP2, PLEKHB1, SNX10, PDE12,
VAT1, TRAPPC12, SSX5, MYH1, PRKAA2, DNAJA4, DNAJB5, SV2B, MFSD12, KIF3B, GK, PLXNB3, FBXL8, hCG 1988162, SLC38A9, CNIH1, GAPVD1, PDE4A, QPCT, WDR91, CNNM1, DHX57, QARS, SNX19, GSTA4,
HPS4, GNPDA2, CMTM7, SLC25A6, MAGEA1, XPNPEP1, FAM91A1, PTCD2, PRKD3, CYGB, ABHD17A, MAST3, LIPC, RALGAPB, ARNT2, RCAN3, RLBP1, ARSG, WARS1, HDAC8, CABLES1, METTL17, CCDC106, NAXE, FBXO42,
NCOA2, SPG11, GDAP1, WDTC1, HLA-DRB5, USP19, PTPN23, SP7, TMEM63B, ATP5MG, STAG3, DCT, NNT, XYLT2, LHFPL2, COX15, PAXBP1, TMEM223, MINDY3, NCCRP1, COL5A3, MYLK3, FASTKD1, FBXW5, TIMM22,
SCARF1, ZFYVE26, PEPD, SGIP1, RASSF4, ARHGAP4, APOA2, MRI1, GOT1, ATP6V0D2, ZBTB4, GJB1, RALGAPA1, VIPAS39, COL15A1, STOM, GAREM1, ABCC10, TBC1D7, POP4, RAB24, USP32, CYP11A1, ACSL1, IGSF8,
ZDHHC5, TUBB4A, LONP2, SLC45A2, GMPR2, APOO, VPS18, XRN1, ZER1, MAP2K5, MDH1, F8A1, ETFDH, PIP4P1, KYAT1, PYROXD2, QDPR, TMEM161B, NPC1L1, COQ10A, DCX, KCTD20, NEMF, USP46, XYLB,
SLC2A13, MON1A, MPV17, UBR2, FERRY3, PPP1R21, TTC7B, ATP13A2, CUL7, ATG2B, ALK, RELL1, SIDT2, SLC25A35, NCK2, NR4A3, IFT38, UBA1, HPS1, CSF2RA, CLDND1, LARS2, VPS35L, GATM, SLC25A44,
NPHP3, NKIRAS1, RUBCNL, THEMIS2, FYCO1, RGS1, ATP6V1C2, TGFBRAP1, MTFMT, RBSN, EXD2, OXNAD1, AGL, HLA-DMA, COMMD5, SLC25A12, PARL, MCPH1, RNASE1, CYP27A1, LY96, TPRA1, NDUFAF7, RIPK1, EDNRB,
SGK3, HTT, VPS13D, CAPN8, SLC25A31, SLC35B4, TWNK, RTL1, PLD1, EXOC1, STK36, NPRL2, TUSC2, TRIM31, EXOC8, WDR7, PIKFYVE, PACS2, RNF168, MINDY1, VARS2, ZDHHC24, NPRL3, ADPRH, FIG4,
ASGR1, SERPINF1, TPMT, INPP5F, ZSCAN12, ATP6V0A4, ZNF70, TMX2, WDR11, NCKIPSD, EML2, CFI, MYL11, DENND6A, TMEM192, IL1B, SLC11A2, PGPEP1, GMPR, XPO5, ACADM, AGO3, BIRC7, SMYD1, ATP6V1B2,
DHX30, EXOC3, MAGEB4, MAGEA8, TMEM177, EXOC6, FAM53B, DAAM2, EIF2B4, APEH, CHST6, RGL3, EXOC2, SLC25A5, GPR155, SLC24A5, CHUK, NEDD4L, ABHD14B, DIS3L2, FAP, ST6GALNAC2, DENND11, S100A1, COX18,
MICAL2, SLC7A8, CCDC88A, RRAGB, GUCY2C, TWF2, AP5B1, KIFAP3, TSPAN10, CC2D1A, PPP2R3B, PDK3, CTAG1A, RAB20, LRCH2, ABCA13, ZYG11B, PSEN2, SDC3, FTL, NRBP2

Set: HS944T SKIN TenPx05
